Organism: Mus musculus
Source: miEAA, NPInter precursor

microRNAs (1):
- mmu-mir-150

microRNA set: NONMMUG034071
